Organism: Homo sapiens
Source: Harmonizome dataset PFOCR Pathway Figure Associations 2024
Set type: pathway
Association: protein-pathway associations extracted from figures in published literature
Measurement: association by literature curation

Genes (20):
- TBK1 (TANK binding kinase 1)
- TLR4 (toll like receptor 4)
- TLR8 (toll like receptor 8)
- TLR9 (toll like receptor 9)
- TAB3 (TGF-beta activated kinase 1 (MAP3K7) binding protein 3)
- TRAF3 (TNF receptor associated factor 3)
- IRAK1 (interleukin 1 receptor associated kinase 1)
- TLR6 (toll like receptor 6)
- TLR1 (toll like receptor 1)
- MYD88 (MYD88 innate immune signal transduction adaptor)
- IRF3 (interferon regulatory factor 3)
- TLR2 (toll like receptor 2)
- TLR5 (toll like receptor 5)
- IFNG (interferon gamma)
- TIRAP (TIR domain containing adaptor protein)
- TRAF6 (TNF receptor associated factor 6)
- TLR7 (toll like receptor 7)
- IRAK4 (interleukin 1 receptor associated kinase 4)
- TLR3 (toll like receptor 3)
- TAB2 (TGF-beta activated kinase 1 (MAP3K7) binding protein 2)

Gene list: PMC10562563__F1
Toll-Like Receptors (TLRs) signaling pathways, intra-, and inter-signaling crosstalk circuits, and their regulatory loops (Pathway Figure Optical Character Recognition, )
Study: PMC10562563
Link: https://pfocr.wikipathways.org/figures/PMC10562563__F1.html
